# MRS1220

Organism: Homo sapiens
Source: DGIdb

Targets (9):
- HSD17B10 (hydroxysteroid 17-beta dehydrogenase 10): DTC
- APOBEC3G (apolipoprotein B mRNA editing enzyme catalytic subunit 3G): DTC
- CYP1A2 (cytochrome P450 family 1 subfamily A member 2): DTC
- ADORA3 (adenosine A3 receptor): inhibitor; GuideToPharmacology
- CYP2D6 (cytochrome P450 family 2 subfamily D member 6 (gene/pseudogene)): DTC
- ADORA2B (adenosine A2b receptor): inhibitor; GuideToPharmacology
- CYP2C9 (cytochrome P450 family 2 subfamily C member 9): DTC
- RGS4 (regulator of G protein signaling 4): DTC
- CYP2C19 (cytochrome P450 family 2 subfamily C member 19): DTC
